GO term: regulation of lipid biosynthetic process
Species: Danio rerio
Database: Gene Ontology annotations
Description: Any process that modulates the frequency, rate or extent of the chemical reactions and pathways resulting in the formation of lipids.
Identifier: GO:0046890
Synonyms: regulation of lipid anabolism; regulation of lipid biosynthesis; regulation of lipid formation; regulation of lipid synthesis; regulation of lipogenesis
Parent terms: is a regulation of biosynthetic process; is a regulation of lipid metabolic process
Regulates: regulates lipid biosynthetic process
Child terms with annotated genes: regulation of triglyceride biosynthetic process (3); regulation of fatty acid biosynthetic process (2); positive regulation of lipid biosynthetic process (8); regulation of steroid biosynthetic process (9); negative regulation of lipid biosynthetic process (2); regulation of retinoic acid biosynthetic process (5)
Aspect: biological process
Evidence codes: IBA biological aspect of ancestor; IGI genetic interaction

Genes annotated directly (4):
- ddit3 (DNA damage inducible transcript 3): acts upstream of or within, IGI with ZFIN:ZDB-GENO-130708-1, ZFIN:ZDB-MRPHLNO-130617-1 PMID:23416188
- mid1ip1a (MID1 interacting protein 1a): involved in, IBA
- mid1ip1b (MID1 interacting protein 1b): involved in, IBA
- yy1b (YY1 transcription factor b): acts upstream of or within, IGI with ZFIN:ZDB-GENO-130708-1, ZFIN:ZDB-MRPHLNO-130617-1 PMID:23416188

Further genes annotated to more specific terms (19):
samhd1a, scap, erlin2, cyp11a1.2, apc, ctdnep1b, kdm1a, lef1, star, fgfr4, ctdnep1a, crebl2, nkx1-2a, cyp19a1a, fgf1a, erlin1, hmx4, cnep1r1, tle3a
